Organism: Homo sapiens
Source: ChEA3 tissue library, adipose
Content: genes co-expressed with the factor in samples of this tissue

Co-expressed genes (300):
ZBTB20, HACE1, KAT7, PIAS2, RBM41, NHLRC2, INTS6, MYO9A, ZNF546, ZNF652, ZNF333, PLEKHA3, ZNF527, STAG2, HDAC9, SPATA17, ADRB1, PCSK6, ADNP, ZNF836, TIAL1, FMR1, PHIP, PATJ, ZNF268,
STK31, AC000367.1, SCYL3, ZNF100, GPATCH2, ZNF70, RAD54L2, CNNM2, DCLRE1C, ZNF66, PRKN, CNKSR2, FAM76A, TRIM72, GDPGP1, SAMD12, MARVELD3, RSRC1, DNMT3A, SLX4IP, ARIH1, PGBD4, ERCC4, RAD51C, PCDHB1,
HNF1B, SUZ12P1, SYCP3, PCDHB9, SLITRK5, KCNMB1, ZNF284, PAK3, PARD6B, SHOX, MS4A10, CDKL1, MYO15A, SLC30A7, RP4-569D19.5, CTD-2062F14.2, PPIAL4G, ALG14, RP11-38O23.4, LLNLF-187D8.1, CELF4, B3GAT2, RPS2P45, ICA1L, ACVR2A,
SPATA4, GPR35, KCNJ3, SLC15A1, CCR4, AFMID, RAD52, RP11-43P5.1, ZNF578, AC091493.1, FGF18, RPGRIP1, CELF5, SYT12, UBTFL9, GJD2, LRRC37A, BCDIN3D, RIPPLY3, GRM3, PCNX2, RP11-628J14.1, ZNG1E, CD47, RPS3AP46,
RP11-473P24.2, HMGN1P14, CACNA1A, GRIN2A, ELAVL3, GBP1P1, RP11-93O17.2, GPR85, LANCL3, KIAA1210, ZNF506, TOX4, PPIL6, CYCSP35, MIA2, BTBD9, SKIDA1, CDH7, PPM1N, OSBPL6, SLC60A2P1, RNASEH2B, HINFP, RP11-334E6.2, PCDH17,
ZSWIM1, ANK3, STRIP2, RIC3, TNRC6B, PIGR, CPEB1, WDR31, IFT88, LRRC4C, CFAP157, ZNF280B, SLC41A2, VRK3, FGF8, SLC26A4, ZNF570, MMS22L, TRIM38, NUDT6, EFCAB11, C16orf54, ACVR2B, PDZD7, CDC42SE1,
FAM234B, RP11-350G24.2, NMD3, EFR3B, SENP2, SDC3, ANKS1B, TNFRSF13C, RP11-480O10.2, MPZL3, DPP6, VDAC1P8, SLC25A48, KIN, MOGAT3, MMACHC, PTCH1, SHISA2, HEPACAM, NAALADL2, EMX2, ADH6, MARVELD2, ASB15, CD3G,
WNT3, ASAP1, TMEM144, PRRT2, MIR1915HG, LCOR, SFI1, FAM110D, CPNE5, PXMP4, KBTBD7, MS4A2, LRRC69, KCNMB4, GPR157, CNR2, RP5-994D16.11, ARHGAP44, OTUD7B, PIGX, SRSF6, RICTOR, CEP41, MYO3B, SYT14,
HAUS5, CTD-2369P2.10, MYOG, METTL2A, MAFF, NTNG1, CTSLP2, MIMS1, ZNF414, BROX, PITX1, TBC1D7, ZNF688, CCNI2, WDR36, TIMM50, ATXN7, PDZD8, RGS9, AC073055.2, NPFFR1, GINS4, TTC39C, NPAS3, TBR1,
RND2, SERAC1, DR1, EYA1, CEP43, U2AF1L4, PDE11A, CYP1A2, TTLL5, COA6, DPF3, ZDHHC2, RP11-354K4.1, RP11-217O12.1, DCUN1D3, BTBD7P1, LDB3, AMER3, RBBP5, PRRG3, FAM110B, RUNX3, IREB2, SAG, RP11-229P13.2,
FBXL17, PLCE1, STX3, ZNF286B, RIN2, PAX5, GABBR2, RAP2C, SCUBE1, PDGFA, FBXO21, TRIM59, SRCIN1, ZBTB8B, BMPR1B, EFNA5, OCLN, HSPA1B, MIR9-1HG, FANCD2, MEMO1, KXD1, NCALD, ARL4A, STXBP4,
CD226, KCNJ15, MTHFD2P1, ZNF568, ONECUT2, EGLN3, DNASE1, SLC3A1, PRDM1, SULT1A1, PTGIR, CHST5, KAT8, TRIM41, ETFBKMT, USP49, ARID3A, ENPP1, MIXL1, PPARA, CNTLN, IL5RA, RP11-617J18.1, NCAM1, HAUS3

Transcription factor: FOXP2 (forkhead box P2)
